establishment of endothelial intestinal barrier
Mus musculus, Gene Ontology annotations

The establishment of a barrier between endothelial cell layers of the intestine to exert specific and selective control over the passage of water and solutes, thus allowing formation and maintenance of compartments that differ in fluid and solute composition.

Identifier: GO:0090557
Parent terms: is a establishment of endothelial barrier
Aspect: biological process
Evidence codes: IBA biological aspect of ancestor; IDA direct assay; IEA electronic annotation; IMP mutant phenotype; ISO sequence orthology

Genes annotated directly (13):
- Afdn (afadin, adherens junction formation factor): involved in, ISO
- Cldn1 (claudin 1): involved in, ISO; IEA
- F11r (F11 receptor): involved in, IBA; IEA; ISO
- Fasn (fatty acid synthase): acts upstream of or within, IMP PMID:25565205
- Icam1 (intercellular adhesion molecule 1): involved in, ISO
- Mir874 (microRNA 874): acts upstream of or within, IDA PMID:24462679
- Myd88 (myeloid differentiation primary response gene 88): acts upstream of or within, IMP PMID:22155109
- Ptprs (protein tyrosine phosphatase receptor type S): acts upstream of or within, IMP PMID:24385580
- Rap2c (RAP2C, member of RAS oncogene family): involved in, IEA; ISO
- Rapgef2 (Rap guanine nucleotide exchange factor (GEF) 2): involved in, IEA; ISO
- Tjp1 (tight junction protein 1): involved in, IBA; ISO
- Tjp2 (tight junction protein 2): involved in, IBA; ISO
- Tjp3 (tight junction protein 3): involved in, IBA
